# peptidyl-tyrosine dephosphorylation

Organism: Xenopus laevis
Source: Gene Ontology annotations
Aspect: biological process
Evidence codes: ISS sequence or structural similarity

The removal of phosphoric residues from peptidyl-O-phospho-tyrosine to form peptidyl-tyrosine.

Genes annotated directly (1):
- dusp1.S (dual specificity phosphatase 1 S homeolog): acts upstream of or within, ISS

Identifier: GO:0035335
Parent terms: is a protein dephosphorylation
